primary autosomal recessive microcephaly 30
Homo sapiens, Rat Genome Database disease ontology annotations

A primary autosomal recessive microcephaly that is characterized by small head circumference, poor overall growth, and global developmental delay with variably impaired intellectual development and that has material basis in homozygous or compound heterozygous mutation in the BUB1 gene on chromosome 2q13.

Identifier: DOID:0051041
Synonyms: MCPH30
Parent terms: is a autosomal recessive primary microcephaly
Evidence codes: IAGP association of genotype and phenotype

Genes annotated directly (1):
- BUB1 (BUB1 mitotic checkpoint serine/threonine kinase): IAGP from ClinVar; IAGP from OMIM; IAGP from ClinVar PMID:25741868; 1 more
